GO term: external side of plasma membrane
Species: Arabidopsis thaliana
Database: Gene Ontology annotations
Description: The leaflet of the plasma membrane that faces the extracellular side of the cell, including any protein embedded in, attached to, or peripherally associated with it.
Identifier: GO:0009897
Synonyms: external leaflet of plasma membrane; outer surface of cytoplasmic membrane
Parent terms: is a side of membrane; part of plasma membrane; part of cell surface
Aspect: cellular component
Evidence codes: IBA biological aspect of ancestor; IDA direct assay; ISS sequence or structural similarity

Genes annotated directly (4):
- SOS5 (Fasciclin-like arabinogalactan family protein): located in, IDA PMID:12509519
- SDD1 (Subtilase family protein): is active in, IBA | located in, IDA PMID:12119372
- ABCG11 (white-brown complex-like protein): located in, IDA PMID:17951461
- COB (COBRA-like extracellular glycosyl-phosphatidyl inositol-anchored protein family): located in, ISS PMID:11331607
